Organism: Homo sapiens
Source: Harmonizome dataset GO Molecular Function Annotations 2023
Set type: molecular function
Association: gene-molecular function associations from curated gene annotations
Measurement: association by literature curation

Genes (9):
S100A7, S100A8, S100B, HMGB2, S100A13, S100A9, HMGB1, S100A12, S100A4

Set: RAGE receptor binding
Interacting selectively and non-covalently with the RAGE receptor, the receptor for advanced glycation end-products. (Gene Ontology, GO_0050786)
Link: http://amigo.geneontology.org/amigo/term/GO:0050786
